microRNA set: GO0030054 cell junction
Species: Rattus norvegicus
Database: miEAA, miRWalk GO mature

microRNAs (25):
- rno-miR-29b-3p
- rno-miR-7a-5p
- rno-miR-1-3p
- rno-miR-290
- rno-let-7d-3p
- rno-miR-24-3p
- rno-miR-146a-5p
- rno-let-7d
- rno-miR-29a-3p
- rno-miR-181b-5p
- rno-miR-327
- rno-miR-298-5p
- rno-miR-23b-3p
- rno-miR-181a-5p
- rno-miR-30e-5p
- rno-miR-292-5p
- rno-miR-324-5p
- rno-miR-29c-3p
- rno-miR-328a-3p
- rno-miR-497-5p
- rno-miR-23a-3p
- rno-miR-128-3p
- rno-miR-132-3p
- rno-miR-30a-5p
- rno-miR-382-5p
